# Integrin-linked kinase signaling

Organism: Rattus norvegicus
Source: NCI-Nature Pathway Interaction Database, Enrichment Map gene sets
Note: members projected from human orthologs

Genes (43):
- Actn1 (actinin, alpha 1)
- Akt1 (AKT serine/threonine kinase 1)
- Arhgef6 (Rac/Cdc42 guanine nucleotide exchange factor 6)
- Arhgef7 (Rho guanine nucleotide exchange factor 7)
- Aurka (aurora kinase A)
- Ccnd1 (cyclin D1)
- Cdc37 (cell division cycle 37, HSP90 cochaperone)
- Ckap5 (cytoskeleton associated protein 5)
- Creb1 (cAMP responsive element binding protein 1)
- Ctnnb1 (catenin beta 1)
- Diaph1 (diaphanous-related formin 1)
- Elmo2 (engulfment and cell motility 2)
- Git2 (GIT ArfGAP 2)
- Gsk3b (glycogen synthase kinase 3 beta)
- Hsp90aa1 (heat shock protein 90 alpha family class A member 1)
- Ilk (integrin-linked kinase)
- Ilkap (ILK associated serine/threonine phosphatase)
- Iqgap1 (IQ motif containing GTPase activating protein 1)
- Jun (Jun proto-oncogene, AP-1 transcription factor subunit)
- Lims2 (LIM zinc finger domain containing 2)
- Myl9 (myosin light chain 9)
- Naca (nascent polypeptide associated complex subunit alpha)
- Nck2 (NCK adaptor protein 2)
- Parp1 (poly (ADP-ribose) polymerase 1)
- Parva (parvin, alpha)
- Parvb (parvin, beta)
- Parvg (parvin, gamma)
- Ppp1r12a (protein phosphatase 1, regulatory subunit 12A)
- Ppp1r14a (protein phosphatase 1, regulatory (inhibitor) subunit 14A)
- Ppp1r14b (protein phosphatase 1, regulatory (inhibitor) subunit 14B)
- Ppp1r14c (protein phosphatase 1, regulatory (inhibitor) subunit 14c)
- Pxn (paxillin)
- Rac1 (Rac family small GTPase 1)
- Rhog (ras homolog family member G)
- Rictor (RPTOR independent companion of MTOR, complex 2)
- Ruvbl1 (RuvB-like AAA ATPase 1)
- Ruvbl2 (RuvB-like AAA ATPase 2)
- Snai1 (snail family transcriptional repressor 1)
- Tacc3 (transforming, acidic coiled-coil containing protein 3)
- Tns1 (tensin 1)
- Xpo1 (exportin 1)
- Zeb1 (zinc finger E-box binding homeobox 1)
- Zyx (zyxin)
